microRNA set: CATSPERG
Species: Homo sapiens
Database: miEAA, miRTarBase mature

microRNAs (1):
hsa-miR-877-3p
